GO term: signal recognition particle receptor complex
Species: Rattus norvegicus
Database: Gene Ontology annotations
Description: A transmembrane heterodimeric protein located in the membrane of the rough endoplasmic reticulum. Both subunits contain GTPase domains with which signal recognition particle interacts. In the presence of GTP and SRP receptor, SRP is released from the ribosome-nascent chain complex.
Identifier: GO:0005785
Synonyms: SR complex
Parent terms: is a membrane protein complex; is a endoplasmic reticulum protein-containing complex; part of rough endoplasmic reticulum membrane
Aspect: cellular component
Evidence codes: IBA biological aspect of ancestor; IEA electronic annotation; ISO sequence orthology

Genes annotated directly (3):
- Srprb (SRP receptor subunit beta): part of, IBA; ISO
- Rp9 (RP9, pre-mRNA splicing factor): colocalizes with, IEA | part of, ISO
- Srpra (SRP receptor subunit alpha): part of, IEA; ISO
